Organism: Macaca mulatta
Source: Gene Ontology annotations
Aspect: cellular component
Evidence codes: IEA electronic annotation

Genes annotated directly: part of, IEA (4):
- RBM46 (RNA binding motif protein 46)
- A1CF (APOBEC1 complementation factor)
- APOBEC1
- RBM47 (RNA binding motif protein 47)

GO term: apolipoprotein B mRNA editing enzyme complex
Protein complex that mediates editing of the mRNA encoding apolipoprotein B; catalyzes the deamination of C to U (residue 6666 in the human mRNA). Contains a catalytic subunit, APOBEC-1, and other proteins (e.g. human ASP; rat ASP and KSRP).
Identifier: GO:0030895
Synonyms: apoB mRNA editing enzyme complex; APOBEC
Parent terms: is a mRNA editing complex; is a nuclear protein-containing complex
